Set: HGFR -> AP-1/CREB/MYC Signaling
Species: Homo sapiens
Database: Enrichr library Elsevier Pathway Collection
Set type: genes taking part in a curated pathway
Resource: http://www.transgene.ru/disease-pathways/

Genes (38):
- PDPK1 (3-phosphoinositide dependent protein kinase 1)
- MAP2K3 (mitogen-activated protein kinase kinase 3)
- MET (MET proto-oncogene, receptor tyrosine kinase)
- MAPK8 (mitogen-activated protein kinase 8)
- SOS1 (SOS Ras/Rac guanine nucleotide exchange factor 1)
- CREB1 (cAMP responsive element binding protein 1)
- RPS6KA5 (ribosomal protein S6 kinase A5)
- JUN (Jun proto-oncogene, AP-1 transcription factor subunit)
- MAP2K1 (mitogen-activated protein kinase kinase 1)
- MAP2K4 (mitogen-activated protein kinase kinase 4)
- CDC42 (cell division cycle 42)
- FOS (Fos proto-oncogene, AP-1 transcription factor subunit)
- HGF (hepatocyte growth factor)
- RAC1 (Rac family small GTPase 1)
- PTK2B (protein tyrosine kinase 2 beta)
- RAF1 (Raf-1 proto-oncogene, serine/threonine kinase)
- RASGRF1 (Ras protein specific guanine nucleotide releasing factor 1)
- MAPK14 (mitogen-activated protein kinase 14)
- MAPK3 (mitogen-activated protein kinase 3)
- VAV2 (vav guanine nucleotide exchange factor 2)
- RASGRP1 (RAS guanyl releasing protein 1)
- ITPR1 (inositol 1,4,5-trisphosphate receptor type 1)
- SRC (SRC proto-oncogene, non-receptor tyrosine kinase)
- SHC1 (SHC adaptor protein 1)
- MAP3K11 (mitogen-activated protein kinase kinase kinase 11)
- GRB2 (growth factor receptor bound protein 2)
- MAP3K1 (mitogen-activated protein kinase kinase kinase 1)
- MAPKAPK3 (MAPK activated protein kinase 3)
- MAP2K7 (mitogen-activated protein kinase kinase 7)
- MAP2K6 (mitogen-activated protein kinase kinase 6)
- MAPKAPK2 (MAPK activated protein kinase 2)
- MAP2K2 (mitogen-activated protein kinase kinase 2)
- MAPK9 (mitogen-activated protein kinase 9)
- MYC (MYC proto-oncogene, bHLH transcription factor)
- PLCG1 (phospholipase C gamma 1)
- MAPK1 (mitogen-activated protein kinase 1)
- PAK1 (p21 (RAC1) activated kinase 1)
- MAPK10 (mitogen-activated protein kinase 10)
